Stat1 (signal transducer and activator of transcription 1) (part 4 of 5)
Mus musculus, TFLink, small- and large-scale evidence

Targets, continued:
Parp6, Parp8, Parp9, Parpbp, Pars2, Parva, Parvb, Parvg, Pasd1, Pask, Pate2, Patj, Patl1, Patl2, Patz1, Pawr, Pax1, Pax2, Pax3, Pax5, Pax6, Pax7, Pax8, Pax9, Paxbp1,
Paxip1, Paxx, Pbdc1, Pbk, Pbld1, Pbld2, Pbp2, Pbrm1, Pbx1, Pbx2, Pbx3, Pbx4, Pbxip1, Pcbd2, Pcbp1, Pcbp2, Pcbp3, Pcbp4, Pcca, Pccb, Pcdh1, Pcdh10, Pcdh15, Pcdh17, Pcdh18,
Pcdh19, Pcdh7, Pcdh9, Pcdha4b, Pcdha5, Pcdha6, Pcdhac1, Pcdhac2, Pcdhb19, Pcdhb6, Pcdhb8, Pcdhga1, Pcdhga10, Pcdhga11, Pcdhga12, Pcdhga5, Pcdhga6, Pcdhga7, Pcdhga9, Pcdhgb1, Pcdhgb2, Pcdhgb4, Pcdhgb5, Pcdhgb6, Pcdhgb7,
Pcdhgc3, Pcdhgc4, Pcdhgc5, Pced1a, Pced1b, Pcf11, Pcgf1, Pcgf2, Pcgf3, Pcgf5, Pcgf6, Pcid2, Pcif1, Pck2, Pclaf, Pclo, Pcm1, Pcmt1, Pcmtd1, Pcmtd2, Pcna, Pcnp, Pcnt, Pcnx1, Pcnx2,
Pcnx3, Pcnx4, Pcolce, Pcolce2, Pcp4, Pcp4l1, Pcsk1n, Pcsk2, Pcsk4, Pcsk6, Pcsk7, Pcsk9, Pctp, Pcx, Pcyox1, Pcyox1l, Pcyt1a, Pcyt2, Pdap1, Pdcd1, Pdcd10, Pdcd11, Pdcd1lg2, Pdcd2, Pdcd2l,
Pdcd4, Pdcd5, Pdcd6, Pdcd6ip, Pdcd7, Pdcl, Pdcl3, Pde10a, Pde11a, Pde12, Pde1a, Pde1b, Pde2a, Pde3b, Pde4a, Pde4b, Pde4c, Pde4d, Pde4dip, Pde5a, Pde6a, Pde6b, Pde6c, Pde6d, Pde7a,
Pde7b, Pde8a, Pde8b, Pde9a, Pdf, Pdgfa, Pdgfb, Pdgfc, Pdgfra, Pdgfrb, Pdgfrl, Pdha1, Pdhb, Pdhx, Pdia2, Pdia3, Pdia4, Pdia5, Pdia6, Pdik1l, Pdk1, Pdk2, Pdk3, Pdk4, Pdlim1,
Pdlim2, Pdlim3, Pdlim4, Pdlim5, Pdlim7, Pdp1, Pdp2, Pdpk1, Pdpn, Pdpr, Pdrg1, Pds5a, Pds5b, Pdss1, Pdss2, Pdxdc1, Pdxk, Pdxp, Pdyn, Pdzd11, Pdzd2, Pdzd4, Pdzd7, Pdzd8, Pdzd9,
Pdzk1, Pdzk1ip1, Pdzph1, Pdzrn3, Pdzrn4, Pea15a, Peak1, Pear1, Pebp1, Pecam1, Pecr, Peds1, Pef1, Peg10, Peg3, Peli1, Peli2, Peli3, Pelo, Pelp1, Pemt, Penk, Pepd, Pepf, Per1,
Per2, Per3, Perp, Pes1, Pet100, Pet117, Pex1, Pex10, Pex11a, Pex11b, Pex11g, Pex12, Pex13, Pex14, Pex16, Pex19, Pex26, Pex3, Pex5, Pex6, Pex7, Pf4, Pfas, Pfdn1, Pfdn2,
Pfdn4, Pfdn5, Pfdn6, Pfkfb1, Pfkfb2, Pfkfb3, Pfkfb4, Pfkl, Pfkm, Pfkp, Pfn1, Pfn2, Pfn4, Pfpl, Pgam1, Pgam5, Pgap1, Pgap2, Pgap3, Pgap4, Pgap6, Pgbd1, Pgbd5, Pgd, Pgf,
Pgghg, Pggt1b, Pgk1, Pgls, Pglyrp1, Pglyrp2, Pgm1, Pgm2, Pgm2l1, Pgm3, Pgm5, Pgp, Pgpep1, Pgpep1l, Pgrmc1, Pgrmc2, Pgs1, Phactr1, Phactr2, Phactr3, Phactr4, Phax, Phb1, Phb2, Phc2,
Phc3, Pheta1, Pheta2, Phf1, Phf10, Phf11, Phf11a, Phf11b, Phf12, Phf13, Phf14, Phf19, Phf2, Phf20, Phf20l1, Phf21a, Phf21b, Phf23, Phf24, Phf3, Phf5a, Phf6, Phf7, Phf8, Phgdh,
Phgr1, Phip, Phka1, Phka2, Phkb, Phkg1, Phkg2, Phlda1, Phlda2, Phlda3, Phldb1, Phldb2, Phldb3, Phlpp1, Phlpp2, Phospho1, Phospho2, Phox2a, Phpt1, Phrf1, Phtf1, Phtf2, Phxr2, Phyh, Phyhd1,
Phyhip, Phyhipl, Phykpl, Pi16, Pi4k2a, Pi4k2b, Pi4ka, Pi4kb, Pianp, Pias1, Pias2, Pias3, Pias4, Pibf1, Picalm, Pick1, Pid1, Pidd1, Pierce2, Piezo1, Piezo2, Pif1, Piga, Pigb, Pigc,
Pigf, Pigg, Pigh, Pigk, Pigl, Pigm, Pign, Pigo, Pigp, Pigq, Pigr, Pigs, Pigt, Pigu, Pigv, Pigw, Pigx, Pigyl, Pigz, Pih1d1, Pih1d2, Pik3ap1, Pik3c2a, Pik3c2b, Pik3c3,
Pik3ca, Pik3cb, Pik3cd, Pik3cg, Pik3ip1, Pik3r1, Pik3r2, Pik3r3, Pik3r4, Pik3r5, Pik3r6, Pikfyve, Pilra, Pilrb1, Pilrb2, Pim2, Pim3, Pimreg, Pin1, Pin4, Pink1, Pinlyp, Pinx1, Pip4k2a, Pip4k2b,
Pip4k2c, Pip4p1, Pip4p2, Pip5k1a, Pip5k1b, Pip5k1c, Pip5kl1, Pir, Pira13, Pisd, Pithd1, Pitpna, Pitpnb, Pitpnc1, Pitpnm1, Pitpnm2, Pitpnm3, Pitrm1, Pitx1, Pitx2, Pitx3, Piwil1, Piwil2, Piwil4, Pja1,
Pja2, Pjvk, Pkd1, Pkd1l2, Pkd1l3, Pkd2l1, Pkd2l2, Pkdcc, Pkdrej, Pkhd1l1, Pkia, Pkib, Pkig, Pklr, Pkm, Pkmyt1, Pkn1, Pkn2, Pkn3, Pknox1, Pknox2, Pkp1, Pkp2, Pkp3, Pkp4,
Pla1a, Pla2g12a, Pla2g12b, Pla2g15, Pla2g2a, Pla2g2c, Pla2g2d, Pla2g2e, Pla2g3, Pla2g4a, Pla2g4b, Pla2g4e, Pla2g4f, Pla2g5, Pla2g6, Pla2g7, Pla2r1, Plaa, Plaat1, Plaat3, Plaat5, Plac1, Plac8, Plag1, Plagl1,
Plagl2, Plat, Platr25, Plau, Plaur, Plb1, Plbd1, Plbd2, Plcb1, Plcb2, Plcb3, Plcb4, Plcd1, Plcd3, Plcd4, Plce1, Plcg1, Plcg2, Plch2, Plcl1, Plcl2, Plcxd1, Plcxd2, Pld1, Pld2,
Pld3, Pld4, Pld6, Plec, Plek, Plek2, Plekha1, Plekha2, Plekha3, Plekha4, Plekha5, Plekha6, Plekha7, Plekha8, Plekhb1, Plekhb2, Plekhd1, Plekhf1, Plekhf2, Plekhg1, Plekhg2, Plekhg3, Plekhg4, Plekhg5, Plekhg6,
Plekhh1, Plekhh2, Plekhh3, Plekhj1, Plekhm1, Plekhm2, Plekhm3, Plekho1, Plekho2, Plet1, Plgrkt, Plin1, Plin2, Plin3, Plin4, Plin5, Plk1, Plk2, Plk3, Plk4, Plk5, Pllp, Plod1, Plod2, Plod3,
Plp1, Plp2, Plpbp, Plpp1, Plpp2, Plpp3, Plpp4, Plpp5, Plpp6, Plpp7, Plppr1, Plppr2, Plppr3, Plrg1, Pls1, Pls3, Plscr1, Plscr1l1, Plscr2, Plscr3, Plscr4, Pltp, Plvap, Plxdc1, Plxdc2,
Plxna1, Plxna2, Plxna3, Plxna4, Plxnb1, Plxnb2, Plxnb3, Plxnc1, Plxnd1, Pm20d2, Pmaip1, Pmel, Pmepa1, Pmf1, Pml, Pmm1, Pmm2, Pmp22, Pmpca, Pmpcb, Pms1, Pms2, Pmvk, Pnisr, Pnkd,
Pnkp, Pnldc1, Pnma1, Pnma2, Pnma3, Pnma5, Pnma8b, Pnmt, Pnn, Pno1, Pnp, Pnp2, Pnpla1, Pnpla2, Pnpla3, Pnpla5, Pnpla6, Pnpla7, Pnpla8, Pnpo, Pnpt1, Pnrc1, Pnrc2, Poc1a, Poc1b,
Poc5, Podn, Podnl1, Podxl, Podxl2, Pofut1, Pofut2, Pofut4, Pogk, Poglut1, Poglut2, Poglut3, Pogz, Pola1, Pola2, Polb, Pold1, Pold2, Pold3, Pold4, Poldip2, Poldip3, Pole, Pole2, Pole3,
Pole4, Polg, Polg2, Polh, Poli, Polk, Poll, Polm, Poln, Polq, Polr1a, Polr1b, Polr1c, Polr1d, Polr1e, Polr1f, Polr1g, Polr1h, Polr1has, Polr2a, Polr2b, Polr2c, Polr2d, Polr2e, Polr2f,
Polr2g, Polr2h, Polr2i, Polr2j, Polr2k, Polr2l, Polr2m, Polr3a, Polr3b, Polr3c, Polr3d, Polr3e, Polr3f, Polr3g, Polr3gl, Polr3h, Polr3k, Polrmt, Pom121, Pom121l2, Pomgnt1, Pomgnt2, Pomk, Pomp, Pomt1,
Pomt2, Pon2, Pon3, Pop1, Pop4, Pop5, Pop7, Popdc2, Por, Porcn, Postn, Pot1a, Pot1b, Potefam1, Pou2af1, Pou2af3, Pou2f1, Pou2f2, Pou3f1, Pou3f2, Pou3f4, Pou4f1, Pou4f2, Pou4f3, Pou5f1,
Pou6f1, Ppa1, Ppa2, Ppan, Ppara, Ppard, Pparg, Ppargc1b, Ppat, Ppcdc, Ppcs, Ppdpf, Ppef2, Ppfia1, Ppfia3, Ppfia4, Ppfibp1, Ppfibp2, Pphln1, Ppia, Ppib, Ppic, Ppid, Ppie, Ppif,
Ppig, Ppih, Ppil1, Ppil2, Ppil3, Ppil4, Ppil6, Ppip5k1, Ppip5k2, Ppl, Ppm1a, Ppm1b, Ppm1d, Ppm1e, Ppm1f, Ppm1g, Ppm1h, Ppm1j, Ppm1k, Ppm1l, Ppm1m, Ppm1n, Ppme1, Ppox, Ppp1ca,
Ppp1cb, Ppp1cc, Ppp1r10, Ppp1r11, Ppp1r12a, Ppp1r12b, Ppp1r12c, Ppp1r13b, Ppp1r13l, Ppp1r14a, Ppp1r14b, Ppp1r14bl, Ppp1r15a, Ppp1r15b, Ppp1r16a, Ppp1r16b, Ppp1r18, Ppp1r1a, Ppp1r1b, Ppp1r1c, Ppp1r2, Ppp1r21, Ppp1r26, Ppp1r27, Ppp1r35,
Ppp1r36, Ppp1r37, Ppp1r3b, Ppp1r3c, Ppp1r3d, Ppp1r3e, Ppp1r3f, Ppp1r42, Ppp1r7, Ppp1r8, Ppp1r9a, Ppp1r9b, Ppp2ca, Ppp2cb, Ppp2r1a, Ppp2r1b, Ppp2r2a, Ppp2r2b, Ppp2r2c, Ppp2r2d, Ppp2r3a, Ppp2r3c, Ppp2r3d, Ppp2r5a, Ppp2r5b,
Ppp2r5c, Ppp2r5d, Ppp2r5e, Ppp3ca, Ppp3cb, Ppp3cc, Ppp3r1, Ppp3r2, Ppp4c, Ppp4r1, Ppp4r2, Ppp4r3a, Ppp4r3b, Ppp4r4, Ppp5c, Ppp6c, Ppp6r1, Ppp6r2, Ppp6r3, Pprc1, Ppt1, Ppt2, Pptc7, Ppwd1, Pqbp1,
Pradc1, Praf2, Prag1, Pram1, Pramel1, Pramel12, Pramel6, Prc1, Prcc, Prcd, Prcp, Prdm1, Prdm10, Prdm11, Prdm12, Prdm13, Prdm14, Prdm15, Prdm16, Prdm2, Prdm4, Prdm5, Prdm6, Prdm8, Prdm9,
Prdx1, Prdx2, Prdx3, Prdx4, Prdx5, Prdx6, Preb, Prelid1, Prelid2, Prelid3a, Prelid3b, Prep, Prepl, Prex1, Prf1, Prickle1, Prickle3, Prickle4, Prim1, Prim2, Prima1, Primpol, Prkaa1, Prkaa2, Prkab1,
Prkab2, Prkaca, Prkacb, Prkag1, Prkag2, Prkag3, Prkar1a, Prkar1b, Prkar2a, Prkar2b, Prkca, Prkcb, Prkcd, Prkce, Prkcg, Prkch, Prkci, Prkcq, Prkcsh, Prkcz, Prkd2, Prkd3, Prkdc, Prkg1, Prkg2,
Prkn, Prkra, Prkrip1, Prkx, Prl2c3, Prlhr, Prlr, Prm1, Prm2, Prm3, Prmt2, Prmt3, Prmt5, Prmt6, Prmt7, Prmt9, Prn, Prnd, Prnp, Prob1, Proc, Proca1, Procr, Prodh, Prodh2,
Prok1, Prok2, Prokr1, Prokr2, Prom1, Prop1, Prorp, Prorsd1, Pros1, Proser1, Proser2, Proser3, Prox1, Proz, Prpf18, Prpf19, Prpf3, Prpf31, Prpf38a, Prpf38b, Prpf39, Prpf4, Prpf40a, Prpf40b, Prpf4b,
Prpf6, Prpf8, Prps1, Prps1l3, Prps2, Prpsap1, Prpsap2, Prr11, Prr12, Prr13, Prr14, Prr14l, Prr15, Prr15l, Prr16, Prr18, Prr19, Prr22, Prr23a2, Prr29, Prr3, Prr33, Prr36, Prr5, Prr5l,
Prr7, Prr9, Prrc1, Prrc2a, Prrc2b, Prrc2c, Prrg1, Prrg2, Prrg4, Prrt1, Prrt1b, Prrt2, Prrt3, Prrt4, Prrx2, Prss12, Prss16, Prss21, Prss23, Prss27, Prss29, Prss32, Prss33, Prss35, Prss36,
Prss38, Prss39, Prss40, Prss41, Prss42, Prss43, Prss44, Prss45, Prss46, Prss48, Prss50, Prss51, Prss52, Prss53, Prss54, Prss56, Prss57, Prss8, Prtg, Prtn3, Prune1, Prune2, Prx, Prxl2a, Prxl2b,
Prxl2c, Psap, Psat1, Psd, Psd3, Psd4, Psen1, Psen2, Psenen, Psg16, Psip1, Pskh1, Psma1, Psma2, Psma3, Psma4, Psma5, Psma6, Psma7, Psma8, Psmb1, Psmb10, Psmb11, Psmb2, Psmb3,
Psmb4, Psmb5, Psmb6, Psmb7, Psmb8, Psmb9, Psmc1, Psmc2, Psmc3, Psmc3ip, Psmc4, Psmc5, Psmc6, Psmd1, Psmd10, Psmd11, Psmd12, Psmd13, Psmd14, Psmd2, Psmd3, Psmd4, Psmd5, Psmd6, Psmd7,
Psmd8, Psmd9, Psme1, Psme2, Psme3, Psme3ip1, Psme4, Psmf1, Psmg1, Psmg2, Psmg3, Psmg4, Psors1c2, Pspc1, Psph, Psrc1, Pstk, Pstpip1, Pstpip2, Ptafr, Ptbp1, Ptbp2, Ptbp3, Ptcd1, Ptcd2,
Ptcd3, Ptch1, Ptch2, Ptchd1, Ptchd1as, Ptchd3, Ptchd4, Ptcra, Ptdss1, Ptdss2, Pten, Pter, Ptf1a, Ptgdr, Ptgdr2, Ptgds, Ptger2, Ptger3, Ptger4, Ptges, Ptges2, Ptges3, Ptges3l, Ptgfr, Ptgfrn,
Ptgir, Ptgis, Ptgr1, Ptgr2, Ptgr3, Ptgs1, Ptgs2, Pth, Pth1r, Pth2r, Ptk2, Ptk2b, Ptk7, Ptma, Ptms, Ptn, Ptov1, Ptp4a1, Ptp4a2, Ptp4a3, Ptpa, Ptpdc1, Ptpn1, Ptpn11, Ptpn12,
Ptpn13, Ptpn14, Ptpn18, Ptpn2, Ptpn20, Ptpn21, Ptpn22, Ptpn23, Ptpn3, Ptpn4, Ptpn5, Ptpn6, Ptpn7, Ptpn9, Ptpra, Ptprb, Ptprc, Ptprcap, Ptprd, Ptpre, Ptprf, Ptprg, Ptprh, Ptprj, Ptprk,
Ptprm, Ptprn, Ptprn2, Ptpro, Ptprr, Ptprs, Ptpru, Ptrh1, Ptrh2, Ptrhd1, Pts, Pttg1, Pttg1ip, Ptx3, Ptx4, Puf60, Pum1, Pum2, Pum3, Pura, Purb, Purg, Pus1, Pus10, Pus3,
Pus7, Pus7l, Pusl1, Pvalb, Pvr, Pwp1, Pwp2, Pwwp2a, Pwwp2b, Pwwp3a, Pwwp3b, Pxdc1, Pxdn, Pxk, Pxmp2, Pxmp4, Pxn, Pxt1, Pxylp1, Pycard, Pycr1, Pycr2, Pycr3, Pygb, Pygl,
Pygm, Pygo1, Pygo2, Pym1, Pyroxd1, Pyroxd2, Pyurf, Pyy, Pzp2, Qars1, Qdpr, Qki, Qng1, Qpctl, Qprt, Qrfp, Qrfpr, Qrfprl, Qrich1, Qrich2, Qrsl1, Qser1, Qsox1, Qsox2, Qtgal,
Qtman, Qtrt1, Qtrt2, R3hcc1, R3hcc1l, R3hdm1, R3hdm2, R3hdm4, R3hdml, Rab10, Rab11a, Rab11b, Rab11fip1, Rab11fip2, Rab11fip3, Rab11fip4, Rab11fip5, Rab12, Rab13, Rab14, Rab15, Rab17, Rab18, Rab19, Rab1a,
Rab1b, Rab20, Rab21, Rab22a, Rab23, Rab24, Rab25, Rab26, Rab27a, Rab28, Rab29, Rab2a, Rab2b, Rab30, Rab31, Rab32, Rab33b, Rab34, Rab35, Rab36, Rab37, Rab38, Rab39a, Rab39b, Rab3a,
Rab3b, Rab3c, Rab3d, Rab3gap1, Rab3gap2, Rab3il1, Rab3ip, Rab40b, Rab40c, Rab42, Rab43, Rab44, Rab4a, Rab4b, Rab5a, Rab5b, Rab5c, Rab5if, Rab6a, Rab6b, Rab7, Rab7b, Rab8a, Rab8b, Rab9,
Rabac1, Rabep1, Rabep2, Rabepk, Rabgap1, Rabgap1l, Rabgef1, Rabggta, Rabggtb, Rabif, Rabl2, Rabl3, Rabl6, Rac1, Rac2, Rac3, Racgap1, Rack1, Rad1, Rad17, Rad18, Rad21, Rad23a, Rad23b, Rad50,
Rad51, Rad51ap1, Rad51ap2, Rad51b, Rad51c, Rad51d, Rad52, Rad54b, Rad54l, Rad54l2, Rad9a, Rad9b, Radil, Radx, Rae1, Raet1e, Raf1, Rag2, Rai1, Rai14, Rai2, Rala, Ralb, Ralbp1, Ralgapa1,
Ralgapa2, Ralgapb, Ralgds, Ralgps1, Ralgps2, Raly, Ramac, Ramacl, Ramp1, Ramp2, Ramp3, Ran, Ranbp1, Ranbp10, Ranbp17, Ranbp2, Ranbp3, Ranbp6, Ranbp9, Rangap1, Rangrf, Rap1a, Rap1b, Rap1gap, Rap1gap2,
Rap1gds1, Rap2a, Rap2b, Rap2c, Rapgef1, Rapgef2, Rapgef3, Rapgef4, Rapgef5, Rapgef6, Rapgefl1, Raph1, Rapsn, Rara, Rarb, Rarg, Rarres1, Rarres2, Rars1, Rars2, Rasa1, Rasa2, Rasa3, Rasa4, Rasal1,
Rasal2, Rasal3, Rasd1, Rasd2, Rasef, Rasgef1a, Rasgef1b, Rasgef1c, Rasgrf1, Rasgrf2, Rasgrp1, Rasgrp2, Rasgrp3, Rasgrp4, Rasip1, Rasl10a, Rasl10b, Rasl11a, Rasl11b, Rasl2-9, Rassf1, Rassf10, Rassf2, Rassf3, Rassf4,
Rassf5, Rassf6, Rassf7, Rassf8, Raver1, Raver2, Rax, Rb1, Rb1cc1, Rbak, Rbbp4, Rbbp5, Rbbp6, Rbbp7, Rbbp8, Rbbp9, Rbck1, Rbfa, Rbfox1, Rbfox2, Rbfox3, Rbis, Rbks, Rbl1, Rbl2,
Rbm10, Rbm11, Rbm12, Rbm12b1, Rbm12b2, Rbm14, Rbm15, Rbm15b, Rbm17, Rbm18, Rbm19, Rbm20, Rbm22, Rbm24, Rbm25, Rbm26, Rbm27, Rbm28, Rbm3, Rbm33, Rbm34, Rbm38, Rbm39, Rbm4, Rbm41,
Rbm42, Rbm43, Rbm44, Rbm45, Rbm46, Rbm47, Rbm48, Rbm4b, Rbm5, Rbm6, Rbm7, Rbm8a, Rbms1, Rbms2, Rbms3, Rbmx, Rbmx2, Rbmxl1, Rbmxl2, Rbp2, Rbp4, Rbp7, Rbpj, Rbpjl, Rbpms,
Rbpms2, Rbsn, Rbx1, Rc3h1, Rc3h2, Rcan1, Rcan2, Rcan3, Rcbtb1, Rcbtb2, Rcc1, Rcc1l, Rcc2, Rccd1, Rce1, Rchy1, Rcl1, Rcn1, Rcn2, Rcn3, Rcor1, Rcor2, Rcor3, Rcsd1, Rd3,
Rdh10, Rdh11, Rdh12, Rdh13, Rdh14, Rdh5, Rdh8, Rdm1, Rdx, Rec114, Rec8, Reck, Recql, Recql4, Recql5, Reep1, Reep2, Reep3, Reep4, Reep5, Reep6, Rela, Relb, Relch, Rell1,
Rell2, Reln, Relt, Rem1, Rem2, Ren1, Renbp, Repin1, Reps1, Reps2, Rer1, Rere, Rerg, Resf1, Resp18, Rest, Ret, Retreg1, Retreg2, Retreg3, Retsat, Rev1, Rev3l, Rex1bd, Rexo1,
Rexo2, Rexo4, Rexo5, Rfc1, Rfc2, Rfc3, Rfc4, Rfc5, Rfesd, Rffl, Rfk, Rflna, Rflnb, Rfng, Rfpl4, Rft1, Rftn1, Rftn2, Rfwd3, Rfx1, Rfx2, Rfx3, Rfx4, Rfx5, Rfx7,
Rfx8, Rfxank, Rfxap, Rgcc, Rgl1, Rgl2, Rgma, Rgmb, Rgp1, Rgs1, Rgs10, Rgs11, Rgs12, Rgs14, Rgs16, Rgs18, Rgs19, Rgs2, Rgs20, Rgs22, Rgs3, Rgs4, Rgs6, Rgs7, Rgs7bp,
Rgs8, Rgs9, Rgs9bp, Rgsl1, Rhbdd1, Rhbdd2, Rhbdd3, Rhbdf1, Rhbdf2, Rhbdl2, Rhbg, Rhcg, Rhd, Rheb, Rhebl1, Rhno1, Rho, Rhoa, Rhob, Rhobtb1, Rhobtb2, Rhobtb3, Rhoc, Rhod, Rhof,
Rhog, Rhoh, Rhoj, Rhoq, Rhot1, Rhot2, Rhou, Rhov, Rhox2d, Rhox2f, Rhpn1, Rhpn2, Ribc1, Ribc2, Ric1, Ric3, Ric8a, Ric8b, Rictor, Rida, Rif1, Rigi, Riiad1, Rilp, Rilpl1,
Rilpl2, Rimbp2, Rimkla, Rimklb, Rims1, Rims2, Rims3, Rin1, Rin2, Rin3, Ring1, Rinl, Rint1, Riok1, Riok2, Riok3, Riox1, Riox2, Ripk1, Ripk2, Ripk3, Ripk4, Ripor1, Ripor2, Ripor3,
Ripply2, Ripply3, Rit1, Rita1, Rlbp1, Rlf, Rlim, Rln1, Rln3, Rmc1, Rmdn1, Rmdn2, Rmdn3, Rmi1, Rmi2, Rmnd1, Rmnd5a, Rmnd5b, Rmp64, Rnase10, Rnase2a, Rnase4, Rnase6, Rnase9, Rnaseh1,
Rnaseh2a, Rnaseh2b, Rnaseh2c, Rnasek, Rnasel, Rnaset2a, Rnaset2b, Rnd1, Rnd2, Rnd3, Rnf10, Rnf103, Rnf11, Rnf111, Rnf112, Rnf113a1, Rnf113a2, Rnf114, Rnf115, Rnf121, Rnf122, Rnf123, Rnf125, Rnf126, Rnf128,
Rnf13, Rnf130, Rnf135, Rnf138, Rnf139, Rnf14, Rnf141, Rnf144a, Rnf144b, Rnf145, Rnf146, Rnf149, Rnf150, Rnf152, Rnf157, Rnf166, Rnf167, Rnf168, Rnf169, Rnf17, Rnf170, Rnf181, Rnf182, Rnf183, Rnf185,
Rnf186, Rnf187, Rnf19a, Rnf19b, Rnf2, Rnf20, Rnf207, Rnf208, Rnf212, Rnf213, Rnf214, Rnf215, Rnf216, Rnf217, Rnf220, Rnf225, Rnf227, Rnf24, Rnf25, Rnf26, Rnf31, Rnf32, Rnf34, Rnf38, Rnf39,
Rnf4, Rnf40, Rnf41, Rnf43, Rnf44, Rnf5, Rnf6, Rnf7, Rnf7l, Rnf8, Rnft1, Rnft2, Rngtt, Rnh1, Rnls, Rnmt, Rnpc3, Rnpep, Rnpepl1, Rnps1, Ro60, Robo1, Robo2, Robo3, Robo4,
Rock1, Rock2, Rogdi, Rom1, Romo1, Ropn1, Ropn1l, Ror1, Ror2, Rora, Rorc, Rp1l1, Rp2, RP23-233O1.1, Rp9, Rpa1, Rpa3, Rpain, Rpap1, Rpap2, Rpap3, Rpe, Rpf1, Rpf2, Rpgr,
Rpgrip1, Rpgrip1l, Rph3a, Rph3al, Rpia, Rpl10, Rpl10a, Rpl11, Rpl12, Rpl13, Rpl13a, Rpl14, Rpl15, Rpl17, Rpl18, Rpl18a, Rpl19, Rpl21, Rpl22, Rpl22l1, Rpl23, Rpl23a, Rpl24, Rpl26, Rpl27,
Rpl27a, Rpl28, Rpl29, Rpl3, Rpl30, Rpl31, Rpl32, Rpl34, Rpl35, Rpl35a, Rpl36, Rpl36a, Rpl37, Rpl37a, Rpl38, Rpl39, Rpl39l, Rpl3l, Rpl4, Rpl41, Rpl5, Rpl6, Rpl7, Rpl7a, Rpl7l1,
Rpl8, Rpl9, Rpl9-ps1, Rpl9-ps6, Rplp0, Rplp1, Rplp2, Rpn1, Rpn2, Rpp14, Rpp21, Rpp25, Rpp25l, Rpp30, Rpp38, Rpp40, Rprd1a, Rprd1b, Rprd2, Rprm, Rprml, Rps10, Rps11, Rps12, Rps13,
Rps14, Rps15, Rps15a, Rps16, Rps17, Rps18, Rps19, Rps19bp1, Rps2, Rps20, Rps21, Rps23, Rps24, Rps25, Rps26, Rps27, Rps27a, Rps27l, Rps28, Rps29, Rps3, Rps3a1, Rps4x, Rps5, Rps6,
Rps6ka1, Rps6ka2, Rps6ka3, Rps6ka4, Rps6ka5, Rps6ka6, Rps6kb1, Rps6kb2, Rps6kc1, Rps6kl1, Rps7, Rps8, Rps9, Rpsa, Rptor, Rpusd1, Rpusd2, Rpusd3, Rpusd4, Rrad, Rraga, Rragb, Rragc, Rragd, Rras,
Rras2, Rrbp1, Rreb1, Rrm1, Rrm2, Rrm2b, Rrn3, Rrp1, Rrp12, Rrp15, Rrp1b, Rrp36, Rrp7a, Rrp8, Rrp9, Rrs1, Rsad1, Rsad2, Rsbn1, Rsbn1l, Rsf1, Rskr, Rsl1, Rsl1d1, Rsl24d1,
Rsph1, Rsph10b, Rsph14, Rsph3a, Rsph3b, Rsph6a, Rsph9, Rspo2, Rspry1, Rsrc1, Rsrc2, Rsrp1, Rsu1, Rtbdn, Rtca, Rtcb, Rtel1, Rtf1, Rtf2, Rtkn, Rtkn2, Rtl5, Rtl6, Rtl8b, Rtl8c,
Rtn1, Rtn2, Rtn3, Rtn4, Rtn4ip1, Rtn4r, Rtn4rl1, Rtn4rl2, Rtp2, Rtp4, Rtraf, Rttn, Rubcn, Rubcnl, Rufy1, Rufy2, Rufy3, Rufy4, Rundc1, Rundc3a, Rundc3b, Runx1t1, Runx2, Runx3, Rusc1,
Rusc2, Rusf1, Ruvbl1, Ruvbl2, Rwdd1, Rwdd2a, Rwdd2b, Rwdd3, Rwdd4a, Rxfp3, Rxfp4, Rxra, Rxrb, Rxrg, Rxylt1, Rybp, Ryk, Ryr1, Ryr2, Ryr3, S100a1, S100a10, S100a11, S100a13, S100a14,
S100a16, S100a2, S100a3, S100a4, S100a5, S100a6, S100a8, S100a9, S100b, S100pbp, S100z, S1pr1, S1pr2, S1pr3, S1pr5, Saa3, Saal1, Sac3d1, Sack1a, Sack1b, Sack1c, Sack1d, Sack1e, Sack1f, Sack1g,
Sack1h, Sacm1l, Sacs, Sae1, Safb, Safb2, Sag, Sall2, Sall3, Sall4, Samd1, Samd10, Samd11, Samd12, Samd13, Samd14, Samd15, Samd3, Samd4, Samd5, Samd7, Samd8, Samd9l, Samhd1, Samm50,
Samsn1, Samtor, Sanbr, Sap25, Sap30, Sap30bp, Sap30l, Sapcd1, Sapcd2, Sar1a, Sar1b, Saraf, Sardh, Sarm1, Sarnp, Sars1, Sars2, Sart1, Sart3, Sash1, Sash3, Sass6, Sat1, Sat2, Satb1,
Satb2, Sav1, Saxo1, Saxo2, Saxo5, Saxo6, Saysd1, Sbds, Sbf1, Sbf2, Sbk1, Sbk2, Sbk3, Sbno1, Sbno2, Sbpl, Sc5d, Scaf1, Scaf11, Scaf4, Scaf8, Scai, Scamp1, Scamp2, Scamp3,
Scamp4, Scamp5, Scand1, Scap, Scara3, Scara5, Scarb1, Scarb2, Scarf1, Scarf2, Sccpdh, Scd1, Scd2, Scd4, Scel, Scfd1, Scfd2, Scg2, Scg3, Scg5, Scgb1a1, Scgb1c1, Scgb2b24, Scgb3a1, Scgn,
Schip1, Scimp, Scin, Sclt1, Scly, Scmh1, Scml2, Scml4, Scn11a, Scn1a, Scn1b, Scn2a, Scn2b, Scn3a, Scn3b, Scn4a, Scn4b, Scn5a, Scn8a, Scn9a, Scnm1, Scnn1a, Scnn1b, Scnn1g, Sco1,
Sco2, Scoc, Scp2, Scpep1, Scrib, Scrn1, Scrn2, Scrn3, Scrt1, Scrt2, Sct, Sctr, Scube1, Scube2, Scube3, Scyl1, Scyl2, Scyl3, Sdad1, Sdc1, Sdc3, Sdc4, Sdcbp, Sdcbp2, Sdccag8,
Sde2, Sdf2, Sdf2l1, Sdf4, Sdha, Sdhaf2, Sdhaf3, Sdhaf4, Sdhb, Sdhc, Sdhd, Sdk1, Sdk2, Sdr16c6, Sdr39u1, Sdr42e1, Sds, Sdsl, Sebox, Sec11a, Sec11c, Sec13, Sec14l1, Sec14l2, Sec14l3,
Sec14l4, Sec14l5, Sec16a, Sec16b, Sec22a, Sec22b, Sec22c, Sec23a, Sec23b, Sec23ip, Sec24a, Sec24b, Sec24c, Sec24d, Sec31a, Sec31b, Sec61a1, Sec61a2, Sec61b, Sec61bl, Sec61g, Sec62, Sec63, Secisbp2, Secisbp2l,
Sectm1a, Sectm1b, Seh1l, Sel1l, Sel1l3, Selenbp1, Selenbp2, Selenof, Selenoh, Selenoi, Selenok, Selenom, Selenon, Selenoo, Selenop, Selenos, Selenot, Selenov, Selenow, Sell, Selp, Selplg, Sem1, Sema3b, Sema3c,
Sema3d, Sema3f, Sema3g, Sema4a, Sema4b, Sema4c, Sema4d, Sema4f, Sema5b, Sema6a, Sema6b, Sema6c, Sema6d, Sema7a, Semp2l2b, Senp1, Senp2, Senp3, Senp5, Senp6, Senp7, Senp8, Sephs1, Sephs2, Sepsecs,
Septin1, Septin10, Septin11, Septin12, Septin14, Septin2, Septin3, Septin4, Septin6, Septin7, Septin8, Septin9, Serac1, Serbp1, Serf1, Serf2, Sergef, Serhl, Serinc1, Serinc2, Serinc3, Serinc4, Serinc5, Serp1, Serp2,
Serpina12, Serpina16, Serpina3b, Serpina3f, Serpina3g, Serpina3i, Serpina3k, Serpina3m, Serpinb10, Serpinb12, Serpinb1a, Serpinb1b, Serpinb2, Serpinb5, Serpinb6a, Serpinb6b, Serpinb6e, Serpinb8, Serpinb9, Serpinc1, Serpine1, Serpine2, Serpinf1, Serpinf2, Serping1,
Serpinh1, Serpini1, Sertad1, Sertad2, Sertad3, Sertad4, Sertm1, Sesn1, Sesn2, Sesn3, Sestd1, Set, Setbp1, Setd1a, Setd1b, Setd2, Setd3, Setd5, Setd6, Setd7, Setdb2, Setmar, Setx, Sez6, Sez6l,
Sez6l2, Sf1, Sf3a1, Sf3a2, Sf3a3, Sf3b1, Sf3b2, Sf3b3, Sf3b4, Sf3b6, Sfi1, Sfmbt1, Sfmbt2, Sfn, Sfpq, Sfr1, Sfrp2, Sfrp4, Sfrp5, Sfswap, Sft2d1, Sft2d2, Sftpb, Sftpc, Sfxn1,
Sfxn2, Sfxn3, Sfxn4, Sfxn5, Sgca, Sgcb, Sgcd, Sgce, Sgcg, Sgf29, Sgip1, Sgk1, Sgk2, Sgk3, Sgms1, Sgms2, Sgo1, Sgo2, Sgpl1, Sgpp1, Sgpp2, Sgsh, Sgsm1, Sgsm2, Sgsm3,
Sgta, Sgtb, Sh2b1, Sh2b2, Sh2b3, Sh2d1a, Sh2d1b1, Sh2d2a, Sh2d3c, Sh2d4a, Sh2d5, Sh2d6, Sh2d7, Sh3bgr, Sh3bgrl, Sh3bgrl2, Sh3bgrl3, Sh3bp1, Sh3bp2, Sh3bp4, Sh3bp5, Sh3bp5l, Sh3d19, Sh3gl1, Sh3gl2,
Sh3gl3, Sh3glb1, Sh3glb2, Sh3kbp1, Sh3pxd2a, Sh3pxd2b, Sh3rf1, Sh3rf2, Sh3rf3, Sh3tc1, Sh3tc2, Sh3yl1, Shank1, Shank2, Shank3, Sharpin, Shb, Shbg, Shc1, Shc2, Shc3, Shc4, Shcbp1, Shcbp1l, Shd,
She, Shf, Shfl, Shisa2, Shisa3, Shisa4, Shisa5, Shisa6, Shisa7, Shisa8, Shisa9, Shisal1, Shisal2a, Shkbp1, Shld1, Shld2, Shmt1, Shmt2, Shoc2, Shox2, Shpk, Shprh, Shq1, Shroom1, Shroom2,
Shroom3, Shroom4, Siae, Siah1a, Siah1b, Siah2, Siah3, Sidt1, Sidt2, Sigirr, Siglec1, Siglec15, Siglec5, Siglece, Siglecg, Sigmar1, Sik1, Sik2, Sik3, Sike1, Sil1, Sim1, Sim2, Simc1, Sin3a,
Sin3b, Sinhcaf, Sipa1, Sipa1l1, Sipa1l2, Sipa1l3, Sir2l1, Siral2, Sirpa, Sirpb1a, Sirpb1b, Sirpb1c, Sirpd, Sirt1, Sirt2, Sirt3, Sirt4, Sirt6, Sirt7, Sis, Sit1, Siva1, Six1, Six2, Six3,
Six5, Six6, Ska1, Ska2, Ska3, Skap1, Skap2, Ski, Skic2, Skic3, Skic8, Skida1, Skil, Skor1, Skp1, Skp2, Sla, Sla2, Slain1, Slain2, Slamf1, Slamf6, Slamf7, Slamf8, Slamf9,
Slbp, Slc10a3, Slc10a4, Slc10a6, Slc10a7, Slc11a1, Slc11a2, Slc12a2, Slc12a4, Slc12a5, Slc12a6, Slc12a7, Slc12a8, Slc12a9, Slc13a1, Slc13a2, Slc13a3, Slc13a5, Slc14a1, Slc15a1, Slc15a2, Slc15a3, Slc15a4, Slc16a1, Slc16a10,
Slc16a11, Slc16a12, Slc16a13, Slc16a14, Slc16a3, Slc16a4, Slc16a5, Slc16a6, Slc16a7, Slc16a8, Slc16a9, Slc17a1, Slc17a3, Slc17a4, Slc17a5, Slc17a6, Slc17a7, Slc17a8, Slc17a9, Slc18a1, Slc18a2, Slc18b1, Slc19a1, Slc19a2, Slc1a1,
Slc1a2, Slc1a3, Slc1a4, Slc1a5, Slc1a6, Slc1a7, Slc20a1, Slc20a2, Slc22a12, Slc22a14, Slc22a15, Slc22a16, Slc22a20, Slc22a21, Slc22a23, Slc22a3, Slc22a4, Slc22a5, Slc22a6, Slc22a7, Slc22a8, Slc23a1, Slc23a2, Slc23a3, Slc23a4,
Slc24a3, Slc24a4, Slc24a5, Slc25a1, Slc25a10, Slc25a11, Slc25a12, Slc25a13, Slc25a14, Slc25a15, Slc25a16, Slc25a17, Slc25a19, Slc25a2, Slc25a20, Slc25a22, Slc25a23, Slc25a25, Slc25a26, Slc25a27, Slc25a28, Slc25a29, Slc25a3, Slc25a30, Slc25a31,
Slc25a32, Slc25a33, Slc25a34, Slc25a35, Slc25a36, Slc25a38, Slc25a39, Slc25a4, Slc25a40, Slc25a42, Slc25a43, Slc25a44, Slc25a45, Slc25a46, Slc25a47, Slc25a48, Slc25a5, Slc25a51, Slc25a53, Slc25a54, Slc26a11, Slc26a2, Slc26a4, Slc26a5, Slc26a6,
Slc26a8, Slc26a9, Slc27a1, Slc27a2, Slc27a3, Slc27a4, Slc27a5, Slc28a1, Slc28a2, Slc28a3, Slc29a1, Slc29a2, Slc29a3, Slc29a4, Slc2a1, Slc2a10, Slc2a12, Slc2a13, Slc2a3, Slc2a4, Slc2a5, Slc2a6, Slc2a7, Slc2a8, Slc2a9,
Slc30a1, Slc30a2, Slc30a3, Slc30a5, Slc30a6, Slc30a7, Slc30a9, Slc31a1, Slc31a2, Slc33a1, Slc33a2, Slc34a2, Slc35a1, Slc35a2, Slc35a3, Slc35a4, Slc35a5, Slc35b1, Slc35b2, Slc35b3, Slc35b4, Slc35c1, Slc35d1, Slc35d2, Slc35d3,
Slc35e1, Slc35e2, Slc35e3, Slc35e4, Slc35f2, Slc35f4, Slc35f5, Slc35f6, Slc35g1, Slc35g2, Slc35h1, Slc36a1, Slc36a2, Slc36a4, Slc37a1, Slc37a2, Slc37a3, Slc37a4, Slc38a1, Slc38a10, Slc38a11, Slc38a12, Slc38a2, Slc38a3, Slc38a6,
Slc38a7, Slc38a8, Slc38a9, Slc39a1, Slc39a10, Slc39a11, Slc39a13, Slc39a14, Slc39a2, Slc39a3, Slc39a4, Slc39a5, Slc39a6, Slc39a7, Slc39a8, Slc39a9, Slc3a2, Slc40a1, Slc41a1, Slc41a2, Slc41a3, Slc43a1, Slc43a2, Slc43a3, Slc44a1,
Slc44a2, Slc44a3, Slc44a4, Slc44a5, Slc45a1, Slc45a3, Slc45a4, Slc46a1, Slc46a2, Slc46a3, Slc47a1, Slc47a2, Slc48a1, Slc49a3, Slc49a4, Slc4a1, Slc4a10, Slc4a11, Slc4a1ap, Slc4a2, Slc4a3, Slc4a4, Slc4a5, Slc4a7, Slc4a8,
Slc50a1, Slc51a, Slc51b, Slc52a2, Slc52a3, Slc5a1, Slc5a10, Slc5a11, Slc5a2, Slc5a3, Slc5a5, Slc5a6, Slc5a8, Slc60a1, Slc60a2a, Slc60a2b, Slc60a2c, Slc61a1, Slc66a1, Slc66a2, Slc66a3, Slc67a1, Slc67a2, Slc68a1, Slc68a2,
Slc6a11, Slc6a12, Slc6a13, Slc6a16, Slc6a17, Slc6a19, Slc6a2, Slc6a20a, Slc6a20b, Slc6a21, Slc6a3, Slc6a4, Slc6a6, Slc6a7, Slc6a8, Slc6a9, Slc71a2, Slc72a1, Slc75a1, Slc7a1, Slc7a10, Slc7a11, Slc7a14, Slc7a15, Slc7a2,
Slc7a3, Slc7a4, Slc7a5, Slc7a6, Slc7a6os, Slc7a7, Slc7a8, Slc7a9, Slc8a2, Slc8a3, Slc8b1, Slc9a1, Slc9a2, Slc9a3, Slc9a4, Slc9a5, Slc9a6, Slc9a7, Slc9a8, Slc9a9, Slc9b1, Slc9b2, Slc9c1, Slc9d1, Slco1a1,
Slco1c1, Slco2a1, Slco2b1, Slco3a1, Slco4a1, Slco4c1, Slco5a1, Slf1, Slf2, Slfn1, Slfn2, Slfn3, Slfn4, Slfn5, Slfn8, Slfn9, Slfnl1, Slirp, Slit1, Slit2, Slit3, Slitrk3, Slitrk4, Slitrk5, Slk,
Slmap, Slpi, Sltm, Slu7, Slurp1, Slx1b, Slx4, Slx4ip, Slx9, Smad1, Smad2, Smad3, Smad4, Smad5, Smad6, Smad7, Smad9, Smagp, Smap1, Smap2, Smarca4, Smarca5, Smarcad1, Smarcal1, Smarcb1,
Smarcc1, Smarcc2, Smarcd1, Smarcd2, Smarcd3, Smarce1, Smbd1, Smc1a, Smc1b, Smc2, Smc3, Smc4, Smc5, Smc6, Smchd1, Smco3, Smcp, Smcr8, Smdt1, Smg1, Smg5, Smg6, Smg7, Smg8, Smg9,
Smim1, Smim10l1, Smim10l2a, Smim11, Smim12, Smim13, Smim14, Smim15, Smim17, Smim19, Smim20, Smim24, Smim26, Smim29, Smim3, Smim30, Smim33, Smim35, Smim41, Smim45, Smim5, Smim7, Smim8, Smlr1, Smn1,
Smndc1, Smo, Smoc2, Smox, Smpd1, Smpd2, Smpd3, Smpd4, Smpd5, Smpdl3a, Smpdl3b, Smpx, Sms, Smtn, Smtnl2, Smu1, Smurf1, Smurf2, Smyd1, Smyd2, Smyd3, Smyd4, Smyd5, Snai1, Snai2
